head spot
Mus musculus, Mouse Genome Informatics, Mammalian Phenotype annotations of single-gene genotypes

the appearance of a round area of white fur on the head

Identifier: MP:0002939
Parent terms: is a white spotting

Genes whose perturbation gives this phenotype (17):
- Pax3 (paired box 3): Pax3<Sp-2J>/Pax3<+> PMID:14170406; Pax3<tm1.1Sjc>/Pax3<tm1.2Sjc> PMID:11857794
- Kitl (kit ligand): Kitl<Sl>/Kitl<+>; Kitl<Sl-17H>/Kitl<+>; Kitl<Sl-18H>/Kitl<+>; 18 more
- Ednrb (endothelin receptor type B): Ednrb<s-136H>/Ednrb<s-136H>
- hs (head spot): hs/hs PMID:3458810
- Mcoln3 (mucolipin 3): Mcoln3<Va>/Mcoln3<+> PMID:12209292; Mcoln3<Va-J>/Mcoln3<+> PMID:12209292
- Arb2a (ARB2 cotranscriptional regulator A): Arb2a<Tg(Tyr)TpNpin>/Arb2a<+> PMID:29311329
- Tas2: Tas2/Tas2<+>
- Shmu: Shmu/Shmu<+> PMID:15384171
- Tas6: Tas6/Tas6<+>
- Gn: Gn/Gn<+> PMID:15384171
- Eif3c (eukaryotic translation initiation factor 3, subunit C): Eif3c<Xs>/Eif3c<+>
- rs (recessive spotting): rs/rs PMID:4392283
- Tbx10 (T-box 10): Tbx10<Dc>/Tbx10<+> PMID:5297683
- Rgsc396: Rgsc396/Rgsc396<+>
- Kit (Kit proto-oncogene receptor tyrosine kinase): Kit<W-f>/Kit<+> PMID:469229; Kit<Wads>/Kit<+> PMID:15731517; Kit<W-v>/Kit<+> PMID:4392283; 3 more
- bhv4: bhv4/?
- Mitf (melanogenesis associated transcription factor): Mitf<mi-enu5>/Mitf<+> PMID:15081122; Mitf<mi-Mhdabcc2>/Mitf<+> PMID:15081122; Mitf<Mi>/Mitf<+> PMID:4392283; 1 more
